Organism: Rattus norvegicus
Source: Rat Genome Database disease ontology annotations
Evidence codes: ISO sequence orthology

Genes annotated directly (2):
- Nefl (neurofilament light chain): disease progression, ISO PMID:32117023
- Trem2 (triggering receptor expressed on myeloid cells 2): disease progression, ISO PMID:32117023

Disease: Neurosyphilis
Infections of the central nervous system caused by TREPONEMA PALLIDUM which present with a variety of clinical syndromes. The initial phase of infection usually causes a mild or asymptomatic meningeal reaction. The meningovascular form may present acutely as BRAIN INFARCTION. The infection may also remain subclinical for several years. Late syndromes include general paresis; TABES DORSALIS; meningeal syphilis; syphilitic OPTIC ATROPHY; and spinal syphilis. General paresis is characterized by progressive DEMENTIA; DYSARTHRIA; TREMOR; MYOCLONUS; SEIZURES; and Argyll-Robertson pupils. (Adams et al., Principles of Neurology, 6th ed, pp722-8)
Identifier: DOID:9001414
Synonyms: central nervous system syphilis; General Paralyses; General Paralysis; General Pareses; General Paresis; General Paresis of the Insane
Parent terms: is a syphilis; is a Central Nervous System Bacterial Infections
